microRNA set: GO0034236 protein kinase a catalytic subunit binding
Species: Homo sapiens
Database: miEAA, miRWalk GO mature

microRNAs (31):
- hsa-miR-33a-5p
- hsa-miR-335-5p
- hsa-miR-425-5p
- hsa-miR-101-3p
- hsa-miR-27a-3p
- hsa-miR-148b-3p
- hsa-miR-106b-5p
- hsa-miR-93-5p
- hsa-let-7c-5p
- hsa-miR-92a-3p
- hsa-let-7g-5p
- hsa-miR-199a-5p
- hsa-miR-744-5p
- hsa-miR-215-5p
- hsa-let-7b-5p
- hsa-miR-877-3p
- hsa-miR-192-5p
- hsa-miR-505-3p
- hsa-miR-548b-3p
- hsa-miR-17-5p
- hsa-miR-155-5p
- hsa-miR-23b-3p
- hsa-miR-1-3p
- hsa-miR-186-5p
- hsa-miR-615-3p
- hsa-miR-26a-5p
- hsa-miR-145-5p
- hsa-miR-149-5p
- hsa-miR-25-3p
- hsa-miR-122-5p
- hsa-miR-130b-3p
